Factor: egl-27 (Egg-laying defective protein 27;GATA-type domain-containing protein)
Species: Caenorhabditis elegans
Database: ChIP-Atlas target genes
Method: ChIP-seq peaks within 1 kb of the transcription start site, averaged over public experiments; at most 1,000 genes are listed

Genes ranked by mean peak score (282):
Y80D4G.2 C26H9A.3 C55C3.8 Y57G11C.8 clec-9 frm-5.2 Y62E10A.3 Y57G11C.1130 trf-2 egas-1 puf-9 atat-2 clc-23 srz-32 F39E9.14 ZK1248.17 H41C03.3 sre-47 egg-5 srt-28 C24B9.3 tasp-1 rnf-113 K01G5.10 mtm-3
ftt-2 rpl-3 acr-12 cdc-48.1 epn-1 F02E9.5 serp-1.1 aakg-5 hsp-1 clec-196 ppm-2 eef-1A.2 ins-39 T27A8.7 Y71F9AR.2 Y71A12B.12 fbxa-75 iff-2 F54C9.14 tos-1 tub-2 Y71G12A.5 Y18D10A.4 Y39E4B.6 C34C12.8
zfp-3 srv-21 rab-14 nipi-3 C43G2.3 ins-13 F28C10.3 nfki-1 eelo-2 scpl-3 rps-28 Y41D4B.4 spcs-3 sec-61.G K12H4.5 K12H4.3 F32D8.7 F32D8.13 tra-3 dld-1 clec-189 nspg-9 rpl-12 lin-54 pqn-51
K11D12.14 nhr-58 ska-3 rps-12 otub-2 Y8A9A.2 rpl-35 nlp-4 fbxb-58 F59C6.18 ogt-1 ZC506.1 nhr-48 Y43F8B.2 cbp-1 rpl-15 K11H12.8 K11H12.1 clec-47 srbc-3 his-37 C50F4.6 ubql-1 tag-340 pdi-3
nhl-2 dpy-23 Y57G11C.22 Y105C5A.1272 Y105C5A.1268 rps-3A ifet-1 hmg-1.2 cyp-13A2 srh-2 bet-2 rpl-18A jun-1 cyc-2.1 Y17G9B.5 C16D2.1 mog-4 cox-5A cmtr-1 cebp-1 W06H8.6 hsp-3 C15H9.5 xbp-1 F58D5.5
srh-246 cnk-1 Y105C5A.1 ndk-1 cert-1 usp-14 kin-4 chd-7 C04F12.7 C03B1.10 F17E5.2 malt-1 eat-16 ceh-38 snr-4 hlh-11 rgs-8.2 rgs-8.1 lgg-2 unc-108 lin-59 clec-223 spc-1 vha-12 set-21
set-16 rpl-7A ntl-11 mrck-1 mans-3 hex-3 fbxb-85 drr-2 tmie-1 mif-4 ipla-6 top-2 npp-3 ztf-7 mdl-1 T24B8.3 rps-16 mut-15 miz-1 fib-1 sdz-19 tim-1 Y75B8A.23 C36B1.9 unc-76
F13C5.2 vps-60 ZK470.2 F41E6.15 C27C12.4 C27C12.1 kin-29 acy-1 aak-2 W09C5.12 F09C8.2 sms-2 lsm-6 F44E5.4 bag-1 din-1 asp-19 F56H9.2 ntl-2.1 nhr-32 nhr-255 K11D2.4 zip-2 ccch-1 K08F11.1
trap-2 ile-2 F21C10.10 rme-4 lgg-1 eif-3.B nhr-1 sec-15 C28G1.2 Y23H5B.3 str-52 srbc-20 czw-1 F20D12.12 mrps-7 Y57G11C.3 let-70 klc-1 fbxa-83 atg-7 rps-24 pab-2 unc-115 mig-38 epg-7
elk-2 F40F11.3 mdt-26 ift-43 fut-3 sym-4 sco-1 myrf-1 met-1 arrd-19 F35F10.1 C43E11.12 C01F1.6 epg-9 vps-32.1 icd-1 C56C10.7 sur-5 R13A5.7 tatn-1 siah-1 eif-2Bgamma imb-3 maph-1.1 hat-1
Y25C1A.8 M03C11.3 set-4 lec-3 Y97E10AR.1 T26A8.4 pdtf-1 snf-7 dnj-20 F54F2.6 cls-2 R107.5 K10C3.4 lin-66 hsp-12.3 cnnm-2 R04E5.9 F48G7.4 F38E11.9 C33A12.4 C33A12.3 let-526 ubc-6 aka-1 Y47H10A.4
wts-1 T20F10.2 K08D8.6 K08D8.1 F57G12.1 ZK1053.2 T13G4.4
